microRNA set: podocyte development (GO:0072015)
Species: Mus musculus
Database: miEAA, GO Annotations indirect mature

microRNAs (15):
mmu-miR-181a-5p, mmu-miR-34b-5p, mmu-miR-20a-5p, mmu-miR-106b-5p, mmu-miR-17-5p, mmu-miR-3470a, mmu-miR-675-3p, mmu-miR-124-3p, mmu-miR-3110-5p, mmu-miR-34c-5p, mmu-miR-5125, mmu-miR-1971, mmu-miR-16-5p, mmu-miR-1981-5p, mmu-miR-199b-3p
